# Glyburide

Organism: Homo sapiens
Source: Harmonizome dataset HMDB Metabolites of Enzymes
Set type: metabolite
Association: protein-metabolite associations by manual literature curation
Measurement: association by literature curation

An N-sulfonylurea that is acetohexamide in which the acetyl group is replaced by a 2-(5-chloro-2-methoxybenzamido)ethyl group. (Chemical Entities of Biological Interest Ontology, CHEBI_5441)

Genes (21):
CFTR SLC22A7 CYP2C19 ABCC2 SLC15A2 CYP2C9 ABCG2 ABCA1 SLC22A6 CYP3A4 ABCC3 ABCB1 KCNJ5 ABCB11 ABCC8 KCNJ11 SLCO2B1 SLCO1A2 KCNJ1 ABCC1 SLC15A1

Link: http://www.hmdb.ca/metabolites/HMDB15151
